plasma membrane bounded cell projection
Canis lupus familiaris, Gene Ontology annotations

A prolongation or process extending from a cell and that is bounded by plasma membrane, e.g. a cilium, lamellipodium, or axon.

Identifier: GO:0120025
Parent terms: is a cell projection
Child terms with annotated genes: ruffle (120); uropod (7); cilium (651); lamellipodium (143); pseudopodium (8); cell projection membrane (222); bleb (4); muscle cell projection (2); neuron projection (870); microspike (1); glial cell projection (7); actin-based cell projection (163)
Aspect: cellular component
Further genes annotated only to more specific terms: 1631
Evidence codes: IEA electronic annotation

Genes annotated directly: located in, IEA (29):
- APC (APC regulator of WNT signaling pathway)
- APC2 (APC regulator of WNT signaling pathway 2)
- ATXN10 (ataxin 10)
- DMD (dystrophin)
- DRD1 (dopamine receptor D1)
- DRD5 (dopamine receptor D5)
- EPS8L2 (EPS8 signaling adaptor L2)
- HDAC6 (histone deacetylase 6)
- IFT46 (intraflagellar transport 46)
- INPP5E (inositol polyphosphate-5-phosphatase E)
- INPP5J (inositol polyphosphate-5-phosphatase J)
- IQGAP1 (IQ motif containing GTPase activating protein 1)
- IQGAP2 (IQ motif containing GTPase activating protein 2)
- IQGAP3 (IQ motif containing GTPase activating protein 3)
- KIF9 (kinesin family member 9)
- MYO1A (myosin IA)
- MYO1C (myosin IC)
- PDPK1 (3-phosphoinositide dependent protein kinase 1)
- PDZD7 (PDZ domain containing 7)
- PLCG1 (phospholipase C gamma 1)
- PLXND1 (plexin D1)
- PPP1R9A (protein phosphatase 1 regulatory subunit 9A)
- PPP1R9B (protein phosphatase 1 regulatory subunit 9B)
- SMO (smoothened, frizzled class receptor)
- SPEF1 (sperm flagellar 1)
- STX3 (syntaxin 3)
- USH1G (USH1 protein network component sans)
- UTRN (utrophin)
- VAMP7 (vesicle associated membrane protein 7)
